Undifferentiated spermatogonia, Testis
Mus musculus, CellMarker 2.0

Cell Ontology: CL:0000020
Papers: Sertoli cell-only phenotype and scRNA-seq define PRAMEF12 as a factor essential for spermatogenesis in mice. Nature communications 2019 (PMID 31729367)
Tissue: Testis
Condition: normal

Marker genes (3):
- Ddx4 (DEAD box helicase 4): experiment (PMID 31729367)
- Lin28a (lin-28 homolog A): experiment (PMID 31729367)
- Zbtb16 (zinc finger and BTB domain containing 16): reported as PLZF; experiment (PMID 31729367)
